Compounds and their targets, Probes & Drugs
Organism: Homo sapiens
Each line gives the genes, then the name.

FAAH (biochemical pActivity 6.13) -> PD179001
FAAH (biochemical pActivity 6.15) -> O-Fluorophenylboronic acid
FAAH (biochemical pActivity 6.16) -> Allylcarbamic Acid Biphenyl-3-yl Ester
FAAH (biochemical pActivity 6.18) -> PD183172
FAAH (biochemical pActivity 6.26); PLA2G4A (biochemical pActivity 6.3) -> PD179587
FAAH (biochemical pActivity 6.28) -> PD179009
FAAH (biochemical pActivity 6.28) -> PD185894
FAAH (biochemical pActivity 6.29) -> PD181020
FAAH (biochemical pActivity 6.31) -> PD178490
FAAH (biochemical pActivity 6.32) -> PD187892
FAAH (biochemical pActivity 6.32) -> PD216767
FAAH (biochemical pActivity 6.41) -> PD129697
FAAH (biochemical pActivity 6.5); EPHX1 (biochemical pActivity 6.46) -> Naphthalen-2-yl cyclohexylcarbamate
FAAH (biochemical pActivity 6.57) -> PD181021
FAAH (biochemical pActivity 6.58); MGLL (covalent; biochemical pActivity 9.74) -> PD127858
FAAH (biochemical pActivity 6.58; cellular pActivity 6.85); EPHX2 (biochemical pActivity 9.2; cellular pActivity 7.96) -> t-TUCB
FAAH (biochemical pActivity 6.65) -> PD179102
FAAH (biochemical pActivity 6.67) -> PD185845
FAAH (biochemical pActivity 6.68) -> PD131129
FAAH (biochemical pActivity 6.6; cellular pActivity 6.73) -> Oleyl Trifluoromethyl Ketone
FAAH (biochemical pActivity 6.7) -> PD179069
FAAH (biochemical pActivity 6.76) -> PD185378
FAAH (biochemical pActivity 6.77) -> PD178765
FAAH (biochemical pActivity 6.79) -> PD180011
FAAH (biochemical pActivity 6.84) -> PD181015
FAAH (biochemical pActivity 6.86) -> Benzylcarbamic Acid Biphenyl-3-yl Ester
FAAH (biochemical pActivity 6.89) -> PD178489
FAAH (biochemical pActivity 6.89); MGLL (biochemical pActivity 4.15); SUBC (biochemical pActivity 4.43) -> Biphenyl-3-ylboronic acid
FAAH (biochemical pActivity 6.92) -> PD181022
FAAH (biochemical pActivity 6.95) -> PD187335
FAAH (biochemical pActivity 7.02) -> PD017306
FAAH (biochemical pActivity 7.05) -> PD178764
FAAH (biochemical pActivity 7.06) -> PD180109
FAAH (biochemical pActivity 7.1) -> PD179030
FAAH (biochemical pActivity 7.1) -> PD183171
FAAH (biochemical pActivity 7.1); MGLL (biochemical pActivity 4.42); AMPC (biochemical pActivity 5.63) -> PD181051
FAAH (biochemical pActivity 7.11) -> Imidazolyl urea derivative 1
FAAH (biochemical pActivity 7.18) -> PD184770
FAAH (biochemical pActivity 7.19); DAGLA (cellular pActivity 5.06) -> PD183170
FAAH (biochemical pActivity 7.2) -> PD184768
